# ML366 Analog

Organism: Homo sapiens
Source: Probes & Drugs

Targets (7):
- RORC (RAR related orphan receptor C): biochemical pActivity 4.8
- GAA (alpha glucosidase): biochemical pActivity 4.3
- HTT (huntingtin): biochemical pActivity 4.6
- MAPK1 (mitogen-activated protein kinase 1): biochemical pActivity 4.4
- AMPC: biochemical pActivity 5.0
- KDM4E (lysine demethylase 4E): biochemical pActivity 4.4
- SMN1 (survival of motor neuron 1, telomeric): biochemical pActivity 5.0
